Organism: Homo sapiens
Source: DSigDB
Evidence: text mining of abstracts

Genes named with it (2):
- CYGB (cytoglobin): PMID 21056093, 22795630, 21091800, 20795680, 23696805, 20187624
- CYP2C8 (cytochrome P450 family 2 subfamily C member 8): PMID 21056093, 21056093, 24894739, 22228748, 24460981, 24460981

Compound: 3-METHYLINDOLE
